Organism: Caenorhabditis elegans
Source: Alliance of Genome Resources disease annotations
Evidence codes: IEA electronic annotation

Associated genes (2):
- tra-1 (Sex-determining transformer protein 1): implicated via orthology, IEA based on GLI2 (Hsa)
- ztf-14 (C2H2-type domain-containing protein): implicated via orthology, IEA based on GLI2 (Hsa)

Disease: holoprosencephaly 9
A holoprosencephaly that has material basis in heterozygous mutation in the GLI2 gene on chromosome 2q14.
Identifier: DOID:0110873
Synonyms: HOLOPROSENCEPHALY WITH MICROPHTHALMIA AND FIRST BRANCHIAL ARCH ANOMALIES; HPE9; Pituitary Anomalies with Holoprosencephaly-Like Features
Parent terms: is a autosomal dominant disease; is a polydactyly; is a holoprosencephaly; is a hypopituitarism
